# Pparg (peroxisome proliferator activated receptor gamma) (part 1 of 5)

Organism: Mus musculus
Source: TFLink, small- and large-scale evidence

Targets (17873):
Zfp428, Actg1, Cacna1a, G0s2, Drgx, Epor, Psmb10, Gucy2e, Cd47, Rsph4a, Cish, Adamts19, Slc30a7, Sntb2, Arpin, Tpst2, Susd4, Irf5, Cnot4, Pram1, Cops3, Gkn3, Pgls, Ctsl, Jag2,
Shroom3, B4galt3, Bpifa2, Cops2, Or2g1, Slc26a6, Igfbp3, Dcun1d5, Kif28, Fsbp, Fhad1, Rxrb, Id2, Aoc3, Zfp608, Tmcc2, Syp, Slc5a6, Nr1h3, Haus4, Mrpl44, Scnn1g, Slc22a14, Llph, Sdhaf3,
B9d2, Strn4, Or8j3, Tmem217b, Tmem44, Akr1c18, Itpripl2, Toporsl, Dnajb1, Gpatch1, Entpd8, Gbf1, Hoxc4, Tm2d3, Serpinb8, Slco4a1, Slc25a2, Ppp2r3d, Dtd2, Rdm1, Med4, Bcl11b, Hipk2, Wdr45, Txk,
Hoxb1, Pcnp, Kpna3, Pola2, Mrps18b, Ttc32, Zfand2b, Fastkd3, Eif4a2, Slc35a4, Pcdh18, Scyl1, Psmg4, Wdfy2, Adrb3, Wasf1, Tbc1d12, Or4d2b, Rbm26, Bcar1, Trappc2b, Fadd, Gdf6, Gpr27, Tsnax,
Cfap161, Cyth3, Pcdhga12, Vmn1r27, Acsl1, Emp3, Nppc, Gkn2, Slc39a14, Alx4, Mrpl51, Slx4, Lalba, Zmynd8, Dcaf5, Phf6, Dnah2, Ube4a, Tm2d1, Rsph9, Kif20b, Zfp1006, Fabp4, Txndc12, Smox,
Gm5444, Myl4, Itga7, Alb, Srp9, Htr7, Or52h1, Speer4c1, H2-Q1, Rp1l1, Ttc27, Kcne1, Gscdt, Psmd11, Il17rb, 1700056E22Rik, Tra2a, Sfswap, Brinp3, Rsrc2, Rcor1, Dnajc22, Baz1b, Sox12, Herc4,
Sult2b1, Vstm2a, Lipg, Gm10941, Ankrd54, Cd101, Prr30, Cstad, Lrrc26, Cdsn, Jmjd7, Lrrc3b, Zpbp, Scai, Lsmem1, Tex29, Gm11110, Trappc13, Ssc5d, Hcar1, Eif4a1, Or5p52, Id1, Nans, Grik4,
Olfm1, Noc3l, Arcn1, Gm21905, Aqp3, Sec11a, Rnf180, Fam76b, A430033K04Rik, Map3k21, Knl1, Coq8b, Plxnb2, Rbm20, Cab39l, Trbv23, Smad3, Vil1, Slc24a3, Sh2b2, Spata33, Or52e7, Rubcn, Nacad, Masp1,
Mafa, Lzts1, Tars2, Ckmt1, Rbx1, Rnf214, Dtd1, Adat3, Wdr6, Zbtb48, H2ac22, Fxyd1, Guf1, Trf, Mad2l1, Ncoa4, Traj25, Shisal1, Naalad2, Phtf1, Prune1, Cinp, Tafa3, BC025920, Vwa3a,
Madd, Rassf2, Npc2, Slc26a11, Vps45, Ush1g, Mindy4, Abitram, Tesk2, Afg3l1, Gabpa, Or12k7, Lin28a, Adamts7, Bora, Slc5a11, Topbp1, Ugt1a1, Pik3ip1, Riok3, Inha, Rbm3, Nrtn, Arfgef3, Rtkn,
Fbxo3, Ric8a, Scgb1b30, Osbpl9, Tbc1d7, Npc1, Ess2, Slc39a7, Cebpd, Crb2, Irak3, Drosha, Kcnip2, Ttc41, Astn1, Cpox, Itgb2, Cchcr1, Or13p4, Fus, Vti1b, Irgc, Pttg1ip, Prss55, Epop,
Nlrc3, Tmem212, Mis12, Fgf22, Aatf, Spata32, Map2k2, Fndc4, Coq7, Dgat1, Insl3, Fbxo36, P4ha2, Zfand5, Gm19965, Tsen54, Gla, Nes, Usp10, Cox15, Krt12, P2ry2, Ythdf1, Nr2c1, Ube2t,
Myo1e, Mtg2, Chpt1, Proca1, Cct3, Mageb3, 1600014C23Rik, Or1ad1, Mpc1, Kif23, 1700028K03Rik, Mall, Adipor2, Plekho2, Ndufaf5, Tcaim, Ndufs4, Paip2b, Eya3, Gon7, Nppb, Nenf, AI182371, Gm10964, Mob3c,
Chaf1a, Hoga1, Zfp605, Msi1, Sema4b, Pih1d1, Maf, Ppia, Prss1, Brf1, Rgs11, Jaml, Dynlrb2, Gm21969, Nkx2-5, Mlxip, Etv3, Dus2, Zfp382, Mettl21a, Cilp2, Nf2, Timm17b, Serpinb9d, Pramel1,
Dsg4, Zfp954, Ier2, Or2n1c, Sdhd, Lce3c, Jmjd8, Amn1, Snx29, Tmem101, Naa50, Hspd1, Fem1b, Dag1, Hip1, Cgrrf1, Klhl9, Mettl21e, Prdx2, Irs1, Vps50, Dnah3, Klra3, Accs, Timd2,
B4galt1, Utp11, Swap70, Arhgap32, Fkbp10, Rfesd, Hs3st1, Gli3, Stub1, Zbtb44, St8sia3, Cox11, Rufy1, Mrpl18, Plscr3, Cnksr1, Plppr2, Atxn3, Adam12, Rprm, Sfrp5, Wdr64, Rimbp3, Rnd1, Or13a19,
Spred1, Slc7a14, Enpp1, Leng8, Or5b97, Rad23b, Gipr, Stx7, Phc2, 4930447C04Rik, Ppp4r3a, Dbh, Timm8a2, Prorp, Adgrl1, Tbx10, Mmrn1, Ptpdc1, Lrriq4, Adam28, Slc25a40, Ttpal, Tsks, Myl1, Trim30a,
Chrm2, Mpdu1, Klhl33, Dsg3, Ppp1r7, Pcsk7, Tmem243, Rbm44, Prr23a3, Nptn, Mamdc2, Fgd6, Tm4sf5, Mmp28, Smtn, Fkbp1a, Cdc23, Asprv1, Cavin4, Dbi, Or1ab2, Kmt2d, Kmt5b, Rnase11, Gsta4,
Mesd, Derl1, Zfp568, Prm3, Rangrf, Chpf2, D2hgdh, Sub1, Dennd5a, Gm10699, Avpr1a, Pitx3, Ddx17, Pld2, Ffar4, Fbxo11, Tcim, Clip3, Chchd1, Nars2, Micu2, Rragb, Cxcl16, Bdnf, Thyn1,
Jazf1, Trim65, Myo10, Tmem205, Lyl1, Or5ak4, Atf4, Rxfp1, Ulk4, Lrrc4, Fam124a, Ntf5, Cirsr, Plrg1, Capsl, Ntrk2, Sult6b1, Rbm7, Klhl42, Trafd1, Snai2, Zbtb7a, Nr3c2, Maskbp3, Manea,
Ccr10, Tyro3, Dnaaf1, Tff3, Nat8f2, Entrep1, Odr4, Sidt2, Zfp775, Or4p18, Dnm1l, Dgkb, Add2, Timm44, Ago2, Kmt2b, Masp2, Myh9, Dnm2, Nyap2, Or12j4, Csmd2, Eya1, Eif4e, Spaca1,
Bltp3a, Golga7b, Mllt10, Mdh2, Sdhb, Dym, Tgfb2, Gm21958, Gm14401, Get1, 4933421I07Rik, Amdhd1, Qpct, Acaa2, Zfp950, Amdhd2, Sting1, Snx8, Stard3nl, Mrpl27, Dnajc6, Ca5b, Wnt11, Cdkn3, Rgmb,
Gtf3c3, Edc4, Sntb1, Cdh17, Brd9, Ccnl2, Esm1, Tm9sf2, Ca8, Chrna1, Ostn, Trav8n-2, Nr2f1, Urgcp, Pqbp1, Idnk, Kdm4a, Or2d3, Prpf6, Herc1, Fgf23, Npbwr1, Tfap2d, Fbxo2, Gpr108,
Miga1, Stard4, Shc3, Tbx20, Micall1, Rbp2, Slc27a1, Unc119, Syna, Hsdl1, Ier3ip1, Nectin4, Ccdc107, Acta2, Srrm1, Etf1, Gulp1, Or9a7, Ncam1, Trpa1, Oxct2b, Tgfb1, Abi1, Nckipsd, Mmp8,
Ripply1, Prss12, Aldh9a1, Usp1, Cysltr2, Rab2b, Col18a1, Ceacam10, Sostdc1, Ncmap, Slc25a47, Zc3hav1, Asb2, Tspan15, Rbbp8nl, Rab43, Myorg, Ddx10, Cracr2a, Yeats4, Apeh, Triap1, Nup210l, Esf1, Slc35b3,
Selenoi, Polr1has, Setd1a, Heatr4, Ddx3y, Tektl1, Ssbp2, Bdh2, Ap4e1, Krt80, Shisa6, Gfpt1, Axin1, Pacsin1, Ccne2, Aptx, Fgf7, Celf1, Cd59a, Sanbr, Lyz2, Tmem98, Akap5, Rasl11b, Manf,
Cplx1, Fam107a, Nsmf, Trav6d-4, Agap2, Bpifc, Tubgcp5, Ccin, Zswim5, Polr2k, Ksr2, Serinc3, Naa38, Mtco2, Mtnd3, Tmem127, Dtx2, Gm26897, Tango2, Gpam, Shbg, Mmp3, Ltk, Ppm1j, Or4d10b,
Prodh, Sgk2, Ophn1, Slc6a20b, St6galnac6, Adcy4, Thumpd2, Hk3, Smok3c, Or5h23, Fmnl3, Onecut2, Fgd4, Abhd6, Abcb1b, Rtl5, Scin, Cmc2, Efr3b, Uba2, E130116L18Rik, Tmem109, Krt32, Spmip8, Dzip1l,
Fbll1, Cradd, Rorc, Txnl4b, Ccdc171, Wnt10b, Kctd9, Cdk5rap2, Brd2, Sort1, Esrp2, Cacng3, Dbil5, Foxl3, Lysmd2, Tssk1b, Vmn1r53, Rps11, Cfap54, Apol7c, Atg12, Fign, Csnk1d, 2210418O10Rik, Znrf2,
CN725425, Phf12, Foxk1, Parp10, Wsb2, Nup58, Wwc2, Or10a3m, Oxct1, Dcp2, Hyal2, Nup42, Trim41, Kcnq5, Zfp810, Sfrp2, Lat2, Chst2, Nhs, Rnf207, Cox7b, Akap11, Sgpp1, Sccpdh, Dclk2,
Gm10267, Tlr11, H2ab1, Kank1, Tspyl3, Dhx15, Lrif1, Txndc15, Dpagt1, Pycard, Abtb1, Ch25h, Eif3e, Dnase1l1, Dbr1, Rfx1, Poglut1, Trbv20, Crlf1, Odam, Rnf111, Adgrd1, Igkj5, Cdc14b, Ccdc116,
Zdhhc21, Zfp454, Sumo2, Bean1, Kansl2, Ccnf, Ms4a4a, Adar, Nup37, Ap3b2, Mep1a, Bpifb4, Plin2, Slc35a2, Tll1, Or1f12, Abcb6, Zfp318, Rps10, Slc30a10, Cib3, Saxo6, Cip2a, Sesn2, Vstm2b,
4933424G06Rik, Sox9, Pck2, Cnot1, Rplp0, Pde6b, Ipo4, Ybey, Or10al6, Sgpl1, Prr36, F7, Bbs1, Cd40, Csdc2, Casq1, Traf5, Abcb7, Ikzf3, Speg, Gm28168, Arsa, Ggh, Cebpe, Gm28036,
Mrpl4, Mcts2, Zhx1, Nufip1, Kazald1, Gin1, Rnpep, Tmem115, Zfp324, Fam13b, Cmtm5, Ftdc2, Selenos, Mixl1, Bms1, Lats1, Nrip1, Zfp410, C2, Hcfc1, Cxcl14, Cep97, Dcdc2c, Clpx, Or10ad1,
Ska3, Tmt1b, Fam169b, Tbx22, Tomm70a, Adss2, Supt5, Anp32e, Wnt8b, Ift172, Sp4, Ghr, Zhx2, Abtb3, Zfp747, Kazn, Ndufb3, Cyp2d10, Samd14, Zc3h12b, E2f5, Pacrgl, Ints13, Tmprss9, Yipf5,
Dennd6b, Wfdc1, Ptgdr2, Ppp1r13l, Phactr3, Prl7d1, Espl1, Cnep1r1, Tmem245, Specc1l, Rtl9, Ccdc62, Etnk2, Dhrs7c, Pde7a, Cutal, Hyal5, Ifitm10, Ccnq, Adamtsl5, Brix1, Armcx1, Pla2g12b, Psg18, Nrap,
Nploc4, Klhl41, Tmem82, Hook2, Bpifb9a, Ankrd37, Tgfb3, Flt4, Pde1b, Mus81, Spire2, Klra17, Actl11, Six6, Sap30, Wnt9b, Lipt1, Slc15a3, Chek1, Mrpl41, Ifnb1, Or52a33, Fhl2, Zfp120, Traf1,
Zfp710, Atp1b3, Gm20532, Stc1, Slc6a18, Fam98b, Or1j12, Spesp1, Inpp5j, Fgfbp3, Skor1, Krt14, Syn1, Rps6ka5, Adarb1, Nek10, Vma22, R3hcc1l, Iqcc, Pcdhga5, Tgm2, Slc1a7, Gnb2, Neurod6, Fto,
Nae1, Traj46, Npm2, Sema4g, Mta1, Bri3bp, Tlr12, Ascl3, Ireb2, Wfdc18, Nts, Krtap5-4, Api5, Tgfbr3l, Rdh14, Ltbr, Fam171b, Kremen1, Impg2, Rtn4ip1, Arfip1, Sox15, Adamtsl4, Adat2, Tent5d,
1700128F08Rik, Traj58, Epn1, Npr2, Syt11, Ccdc170, Mageh1, Tmem145, Robo1, Ece1, Cdc27, Mospd3, Cdon, Trav6-7-dv9, Camta1, Plagl2, Capn15, Ube2q1, Vstm4, Or4b1, Nlrp4a, Dlgap5, Ruvbl2, Cyb5b, Garin5a,
Cyp11a1, Abhd12b, Trappc1, Uhmk1, Mtmr11, Trip13, Arhgap15, Cit, Ttc3, Pla2g15, Tubb5, Fat4, Pcdhga3, Dap3, Or2at1, Znfx1, Pank1, Vamp5, Ptprs, Ptbp3, AW554918, Ap2a2, Or1m1, Nr0b2, Tmem40,
Cytip, Eif3f, Med22, Btn2a2, Tmem86a, Ndufa2, Trav17, Pirb, Map10, Tmem68, Fads3, Abhd16a, Rxfp4, Zfp212, Sox13, Socs7, Tesmin, Rab7, Ifi211, Usp46, Tank, 4933415A04Rik, Cables2, Scd3, Slc6a17,
Krt20, Tbc1d21, Gtpbp10, Defb45, Ggcx, Apoc1, Gm10642, Wee1, Tbc1d31, Fam110c, Gal3st4, Prr23a4, Slc16a6, Saa2, Gpsm1, Btbd2, Gm16253, Arf4, Tmc7, Troap, Paqr5, Cacng7, Znrf4, Cd5l, Fdxacb1,
Cdc45, Styx, Pilra, Otud7b, Ces2a, Pbk, Pxk, Klb, Ppfia3, Dnmt3a, Spata13, Cenpp, Tnfrsf11b, Prkaa1, Gpr19, Or10d4b, Hnrnph1, Sos1, Tnfrsf17, Cndp1, Gng10, Adgre1, C1ql3, Plch2, Tcf7l2,
Ccdc9, Btg2, Aox4, Mknk2, Rimklb, Dysf, Golt1a, Dcaf11, Etfrf1, Stk33, Evc, Bmper, Ctbp2, Slc9a9, Aoah, Lgi2, Ptgdr, Cyp2e1, Cox6a1, Efemp2, Tmem138, Stim2, Sergef, Ghrhr, Sec61b,
Hpn, H2-Q10, Pptc7, Mrgprh, Slc36a1, Cwc25, Prl6a1, Stambp, Ccdc191, Camsap1, Or4a77, Snapc1, Rmi2, Mtarc1, Sertad4, Bcl10, Rhbdd2, Armh3, Bbs2, Cdyl, Ifitm5, Hspb7, Nr1h4, Tubd1, Grb7,
Mtfr1l, 9230109A22Rik, Tubg2, Lipt2, Trim15, Mdc1, Hmgxb3, Zfp251, E130114P18Rik, Glyr1, Orc4, Mapre1, Capn9, Arl2bp, Eea1, Ica1, Kbtbd12, Adgrg7, Or4c117, Enoph1, Trgj4, Acat3, Or4k2, Imp4, Shc4,
Rnase9, P3h1, Phykpl, Gm9817, Spmap2, Tiparp, Mrpl54, Tmem186, Tpt1, Gm7073, Calml4, Ifitm7, Fry, Decr2, Rbp4, Rab5a, Ceacam2, Psmd1, Cimip4, Hyou1, Plekhm1, Pink1, Aig1, Sec23a, Tha1,
Scoc, Esp36, Trim2, Fbxw8, Nmrk1, Rad54b, Prkd3, Gm10032, Plekhg1, Sfrp4, Cdkl4, Spag6, Birc2, Abcb11, Ldb3, Gbgt1, Polr3g, Mrps2, Cacna2d1, Ubr7, Clca2, Or10p22, Tgif2, Pan2, Zfp94,
Slc52a3, Traj18, Gm26938, Haus8, Rbak, Fam185a, Ctsd, Smarca5, Gpr55, Gpr183, Serpinf1, Syt9, Pwwp2a, Akr1b8, Msr1, Igkv6-32, Ppa2, Oaz2, Tmem164, Mid1ip1, Rimbp2, Serpinh1, Slc15a4, Chchd10, Nob1,
Dennd2b, Metrnl, Nr1d2, Zfp598, Kmt5c, Adsl, Gm10663, Mrpl53, Serp1, Kcnc3, Plekha7, F10, Cntrl, Ctso, Ogfr, Matn4, Cul5, Padi6, Or6z7, Acsl6, Gm38303, 5730507C01Rik, Fahd2a, D130043K22Rik, Hdgf,
Rps15, Aqr, Oxnad1, Coq2, Slc29a3, Slc14a1, Ldb2, Wbp2, Ankrd40, Gpr33, Smim20, B4galt7, Slc2a4, Zfp354c, Cyp4f16, Gm10283, Ccdc43, Dnajb2, Abi2, Plxnb1, F2rl1, Ube2f, H2bc12, Hexim1, Rwdd3,
4933406P04Rik, Acp1, Tspan18, Mrm3, Gpr15, Mansc1, Slc9b2, Rab15, H2-Ab1, Det1, Ppp1r26, Hes7, Fan1, Cdkn1b, Fam187a, Lmod3, Asic1, M6pr, Fgf3, Dyrk1b, Nr2f2, Aqp1, Cd63, Chrm4, Hspg2,
Ide, Gm12728, Cdca7, Nsdhl, Stum, Gm17617, Tnfrsf13c, Pglyrp4, Gm17651, Saxo2, Bop1, Dlk1, Kcp, Nbn, Lix1, Dstn, Adrb1, Npcd, Nkpd1, Gsdma, Ubtd1, Epx, Rpl41, Robo4, C6,
Uba3, Prr14l, Sf1, Smad7, Ifitm2, Stx6, Bcs1l, Cldn12, Plk3, Acbd6, Hacl1, Ehf, Ptafr, Tatdn3, Fam220a, Kcnj9, Tmem147, Bod1l, Capza3, Bco1, Fscn1, Slc6a12, Iigp1c, Nudt21, Sympk,
Chuk, Cyp4v3, Pias2, Osbpl1a, Dcbld1, Rictor, Btbd16, Llgl2, Art3, Strn3, Trp53bp1, Cnot8, Pex7, Id4, Bbc3, Nudt9, Bcl3, Atf2, Parp9, Clec14a, Gmeb1, Itgb4, Adam5, Clu, Lrrc61,
Cdkn2aip, Gfi1b, Prl2c3, Inpp5d, H2bc9, 3110018I06Rik, Slc37a1, Sptssb, Gemin6, Aox1, Rapgef6, Med8, Psen2, Adrm1, Sall4, Tbc1d22a, Tenm3, Zfp846, Ciart, Ppp1r17, Nfe2l2, Gpr135, Tmem150a, Dph7, C1qtnf2,
Setd2, Tmem132c, C8a, Exoc6b, Klhl8, Dip2a, Atp6v1g1, Sec16b, Bloc1s6, Pip4k2b, Shd, Ccdc188, Erc2, Taldo1, Rlf, Cdc16, Thbs1, A930033H14Rik, Casp7, Nup35, Jmjd4, Lmod2, Gtf2f1, Bfsp1, Ptgis,
Krtap15-1, Dmgdh, Zfp385c, Tex48, Pelo, Junb, Fgf2, Nxnl1, Rab3a, Akt1, Fn1, Prr32, Dyrk3, Ubqln2, Liat1, Lxn, Fdps, Zfp296, Leprotl1, Pdlim4, Pla2g6, Gnb1l, Ddit4, Vcp, Tnnc2,
Dusp7, Tafa2, Desi2, Kif14, Pcx, Aldh1b1, Arsk, Mapkapk3, Vezf1, Fastkd1, Txnrd3, Muc13, Ift52, Acot10, Asic4, Scyl2, Gatad2a, Gpt2, Psmc2, Krt86, Asb16, Usp8, Hnrnpdl, Fitm2, Ntsr1,
Runx1t1, Wrnip1, Acsm3, Ppil1, Gnai3, Zfp839, Dmd, Pdcd1lg2, Tssk5, Fancg, Inpp5a, Ndrg2, Mogat1, Cbln2, Or2k2, Uckl1, Glrb, Axdnd1, Hpdl, Prss59, Bmp5, Edn1, Gpr45, Atg2a, Ccnd3,
Gm43191, Trub2, Eef1akmt4, Tom1l1, Cald1, Pmfbp1, Sez6l, Mrps24, Prnd, Ctnnbl1, Ascc2, Ccn4, Dgat2l6, Ntm, Rsph6a, Slc7a4, Ppp2ca, Taar3, Skida1, Or2t29, Otoa, Exosc1, Muc4, Or52e5, 1700113H08Rik,
Macrod2, Phkg2, Xpa, Trib1, Myh3, Cyp2r1, Lrrn2, Lsm11, Gm8113, Zfp286, Sirpd, Npy4r, Pstpip2, Abhd17b, 4930432M17Rik, Gadd45b, Gm2663, Anxa2, Fam135a, Pigh, Slc22a27, Scn9a, Fbxo27, Ptpn13, Igfbp6,
Mims2, 4930438A08Rik, Scara5, Nmt2, Krt33a, Ap1b1, Lrcol1, Esp24, Hoxc13, Tsg101, Wfdc6b, Mbl2, Ercc5, Gabrb3, Stk38, Etfb, Frmd5, Stk25, Eps15l1, Nkx6-2, Dgat2, Gm14322, Bard1, Hdc, Anapc5,
4930555F03Rik, Chsy3, Mrgprd, Krit1, Eddm3b, Zfp956, Kcnab2, Rnd3, Adam9, Or52z13, Ube2d2a, Gatad2b, Tmem233, Eif2s2, Il17b, Pdlim7, Tfam, Lrrc14, Prps2, Pvalb, Palld, Rab3gap1, Elapor1, Slfn5, Upp1,
Nsun6, Trmt1, Abraxas2, Zbtb12, Scn7a, Acot13, Tceal1, Trpv2, Zfp472, Cpsf7, Prkdc, Aadacl2fm1, Bbs12, Rbm48, Tctn1, Hbq1b, Map4k3, Gm26596, Fbh1, Pycr2, Tarbp1, Ppm1b, Hjv, Or4f62, Ncf2,
Borcs7, Renbp, B4galnt4, Unc45b, Vmn2r58, Ubb, Exoc3l2, Elmod2, Tmem229b, Cdk2, Chtf18, Sypl1, Aip, Foxn4, Trbv15, Rab34, Ptpre, Dpt, Or6b3, Ubxn11, Adig, Dlgap3, Ak6, Zfhx4, Tmem203,
Pdgfa, Zc2hc1c, Wdr31, Dpp3, Prr13, Eef2kmt, Capn11, Kcnt2, Nt5m, Mcoln3, Ica1l, Rsph14, E030025P04Rik, Taar8a, Gcnt2, Brms1, Rhbdl3, Trim6, Creb5, Mettl22, Atp5f1c, Prune2, Dpp8, Coa8, Golm1,
Nr2e1, Cpa4, Ggps1, Lars1, Treml4, Gjd4, Selenow, Arv1, Palb2, Hic1, Sgca, Il9, Nkain2, Epb41l4b, Trmt2b, Tipin, Sprr1a, Hspb3, Krtap10-27, Prss57, Ascl1, H2ac7, Or52n20, Akt3, Kash5,
Zfp933, Erich6b, Cramp1, Cipc, Gpr88, Gm614, Ephb4, Top2b, Notch4, Ccnjl, Fimp1, Osr2, Hapln3, 3110082J24Rik, Ilrun, Zbtb8a, Anxa6, Ptprj, Bax, A1bg, Gabbr1, Inf2, Tmem47, Ptchd1as, Zfp276,
Dhrs7, Insrr, Tmem88, Pabpc4, Map4, Sgk3, Kcnj16, Zzz3, Otulinl, Pnlip, Atg3, Magohb, Nlrp14, H2-Eb1, Rragd, Usp27x, Riox2, Fam120a, Slc25a42, Dusp12, Afp, Park7, Iqcg, Sec14l3, Cpd,
Apoa4, Nubpl, Ppip5k1, Ube2c, Cryba2, Adgrl4, Zkscan7, Sh3bgr, Adh6b, Pygm, Eif3l, Gys2, Mip, Gmpr2, Grep1, Cd300ld, Rab4a, Tlr9, Loxl1, Mrps18c, Prex2, Dok3, Oaz1, Arel1, Mlf1,
Ambra1, Col4a1, Mrgprx2, Foxb2, Wdfy1, Srpra, Pcdhgc4, Mllt3, Ccdc40, Septin12, Frs3, Fgd5, Nlrx1, Epyc, Piwil2, Oscp1, Taf4, Gcat, Wrn, Defb5, Dr1, Ttll11, Brd10, Irs2, Ccdc117,
Klra2, Mphosph9, P4ha3, Tmem171, Bod1, Rgs21, Riiad1, Zfp827, Dab1, Smim22, Zfp64, Ppm1f, Mical1, A730015C16Rik, Dpcd, Lilra6, Irf9, Pcdhb2, Tigar, Ciita, Psmg2, Uqcr10, Osbpl10, Itpka, Or12j5,
Rgs18, Adcy5, Mybpc2, Bola2, Serpina11, Zkscan8, Pdzrn4, Hbs1l, Ndst3, Cep295, Stag1, Dio2, Cep57l1, Abce1, Slurp1, Gprc5d, Vps36, Abhd3, Jup, Ly6g, Nr5a1, Ces1g, Dars1, Agps, Ep400,
Rraga, Lratd1, Snap91, Chfr, Tmt1a2, Tedc2, Ccdc112, Ssbp1, Krtap16-1, Baz2a, Ist1, Ddx56, Shld2, Igkv6-23, Eid1, Syngap1, Zfp524, Marchf9, Pvr, Spink4, Gm12887, Creb3, Foxl1, Szt2, Prss29,
Gper1, Slc41a2, Aldh1l2, Stra8, Parp2, Adgrf2, Ptx3, S100a10, Igf1, Rec114, Ncf1, Snf8, Yju2b, Hook3, Gpr21, Rnf227, Usp40, BC024139, Arhgef5, 6030469F06Rik, Cfap206, Tro, Zfp408, Zfp777, Crx,
Alkbh5, Spats2l, Gdap1, Acot2, Ms4a15, Samd10, Acp7, Pold2, Pgpep1l, Slc25a17, Lrp1, Hinfp, Gatm, Gm10762, Kdm8, Dis3, Hemgn, Sgsm1, Or52d13, Pign, Ranbp9, Ier5, Ccr4, Zfp27, B230104I21Rik,
Gm37240, Rhoc, Srsf4, Or5m10, Rnf26, Trabd2b, BC147527, Mapk6, Cacna1g, Smndc1, Clk1, Fbxw11, Fam149a, Uso1, Tmem236, Vwa5b2, Or5c1, Fam43b, Mgl2, Ntmt2, Zdhhc7, Eda, Gng7, Serpina1b, 5330417H12Rik,
Or12d2, Aqp5, Mrto4, Nanp, Zfp758, Unc13a, Ctrl, Pum3, Sec22c, Unc5b, Hand1, Ccnd2, Sacm1l, Scrt2, Xndc1, Rpp21, Skap1, Hadh, Ston1, Gamt, Ccdc66, Slc2a2, Ttc39d, Rap2c, Ppm1a,
Garem1, Dock3, Lrrc66, Fbxo28, Hmgb3, Opa1, Rhno1, Naf1, Ctsz, Smcr8, Tmprss2, Ikbip, Mzt2, Nkx1-2, Kera, Piwil4, Pcid2, Esrp1, Ccl1, Or51a8, Vwa2, Daglb, Ogfod1, Cplane2, Cdh13,
Ash2l, Bend5, Sos2, Nxpe3, Foxk2, Polr2m, Nelfe, Ugt1a8, Vps37d, Prkx, Hdgfl2, Pak1ip1, Fxyd3, Rps4x, Dapp1, Poli, Ormdl3, Rad51c, Phox2b, Fhip1a, Mb, Itgax, Dcaf1, Or1o4, Znrf3,
Hmgcl, Dio1, Neurl1b, Them7, Cldn34d, Bsx, Entrep3, Pip5k1a, Or6c1b, Pus7l, Tns4, Hnf4a, Smad9, Mpp1, Zfp507, Hrh3, Cog5, Cd22, Shb, Tspan31, B4galnt3, Foxe1, Katna1, Tmem255b, 3110021N24Rik,
Or10q1b, Aldh3b1, F2r, Mmp24, Ctsr, Wdr38, Hoxc6, Aldh18a1, Arpc1a, Omd, Dhdh, Kctd20, Zfp976, Ndufs6, Gzf1, Agtr1a, Kctd7, Fam89a, Kdm3b, Ndfip1, Zfyve28, Pigr, Mroh8, Erlin1, Apbb1ip,
Myo9b, Apoa5, Cabp2, Ndufaf2, Comt, Fpr-rs3, Ltbp2, Bin1, Trpm4, Or2t26, Rps26, Mtcl1, Zfp2, Rpap1, Dtx4, Ctsll3, Rabac1, Gm9925, Trav6-1, Gdnf, Or5m8, Hepacam, Tekt5, Rab8a, Zfp575,
Nfil3, Chchd7, Stk24, Vcan, Cd80, Hcn1, Ankrd13b, Wdr24, Sftpd, Lrrn4cl, Rhot2, Brdt, Armcx4, Rrp1, Zfp945, Pawr, Tulp1, Dnajc7, Zfp808, Nol6, Psme3, Esp1, Agtpbp1, Btbd17, Ndufa12,
Cdc26, Tyrp1, Pi4kb, Ncoa7, Prr5, Fut7, Ccdc25, Laptm4a, Cfap58, Taf1c, Ppp1r35, Ccdc85a, Traip, Zwilch, Pafah1b1, Fbxl8, Rsl24d1, Cxcl11, Cst12, Cgnl1, Ehd1, Or12e9, Slc16a13, Or4a15, Nab1,
Arl4a, 4930442H23Rik, Glce, Atp5pb, Gm12253, Tbc1d22b, Sptlc1, Sde2, Plcg2, Exog, Zfp319, Gtf2a2, Or4g7, Atpaf2, Myo18b, Fam180a, Pcdhb1, Ube4b, Eppin, Pld3, Timcc, Zfp687, Batf, Csnk1a1, Calhm4,
Il20, Secisbp2, Abhd5, Alg12, Rabep1, Tmem74, Plekhm2, G6pc3, Dclk3, Rdh16f1, Mlx, AW551984, Rnf121, Arhgap11a, Acox2, Jagn1, Cdh11, Gabrg3, Pdgfd, Prg2, Fcrl1, Bckdhb, Numbl, Dlx4, Phldb3,
Slitrk5, Irgq, Hr, 4921513I03Rik, Oas1c, Mllt11, Atp9a, Stx16, Spin2c, Spata3, Ufl1, Proser2, Asf1a, Fmn1, Sbspon, Ighv14-4, Nfatc2, Nfrkb, Nono, Pde6a, 9030624G23Rik, D930020B18Rik, Akr1a1, Rab35, Pira13,
Dguok, Sh3bgrl2, Sell, Cplane1, Nav1, Rpusd2, Gm10782, Taar4, Adra1b, Arhgef10, Arhgef38, Gm5478, Ciao2b, Lrfn4, Rgs12, Eno4, Or5p56, Rhog, Tmem69, Ropn1, Zfp36, Efcab14, Tab2, Nebl, Ptrh1,
Rap1gap2, H2ac10, Lpar3, Dsg1c, Epgn, Zfp110, Tmem234, Cpn1, Zfp442, Arpc3, Anapc11, Ccdc124, Ints6l, Smad6, Timm10b, Bach1, Vmn2r27, Bace1, Or8b12c, Ppfibp1, Fezf1, Atg7, Mutyh, Chst5, Sox21,
Gnat1, Apod, Tfcp2, Ncapd2, Apmap, Slc22a17, Csnk1g1, Erich3, Slc6a14, Dram2, Slc10a6, Traj28, Gss, Myo1d, Dbnl, Ino80e, Mlycd, Pla1a, Rbbp6, Birc3, Prss32, Sh3gl2, Clec4a3, Taok3, Tulp2,
Psma5, Krt33b, Lemd3, Ubl4a, Gas2l2, BC051142, Psmb8, Tti2, Tox, Lcat, Ttll8, Lrsam1, Ankrd46, Gm28539, Cant1, Gpr160, Cyp2b10, Rabl6, Btrc, Kcnrg, Chdh, Snx24, Zkscan16, Tmem185a, Klf3,
Chmp2b, Eml1, Cfap61, Sec24c, Tsc22d4, Lipo3, Zcchc4, Togaram1, Emx1, Tcte2, Mcub, Cyhr1, Ccnb2, Hsd17b14, Slc17a9, Khdrbs3, Ndp, Rps5, Caml, Rrm1, Ssu2, Rpl11, Bfsp2, Stap1, Slc40a1,
Unc45a, Zcchc17, Tmod2, Trim25, Atic, Tsr2, Fam120c, Lif, Zfp72, Tfec, N4bp2, Brpf1, Nagpa, Cecr2, Serpinf2, Cenpb, Smpd4, Lpcat2, Ap3m2, Nfe2l1, Slc5a1, B230217C12Rik, Bmp6, Tmem129, Myoz3,
Rgr, Fbxw7, Them5, Crip2, Trim80, Smim43, Gm5447, Dcaf12, Atrnl1, Dnmt3b, Tex21, Ppp1r14d, Crygn, Hibch, Erich4, Fndc3c1, Zpbp2, Fgfr1, Nfs1, Zfp462, Taar7b, Abl1, Ccdc88b, Slc12a4, Prkar2a,
Ap1s3, Or6c35, Igkv4-81, Sqle, Tcta, Uba5, Rdh10, Slit2, Rpap3, Ptprb, Banp, Krtap4-22, Khk, Arap1, Fabp2, Ipo5, Oxa1l, Rbm47, Aldh1a1, Ap5b1, Erp44, Spata45, Rpp25l, Bcl2l12, L2hgdh,
Cfap70, Bptf, Trp53rka, Rtn4r, A630076J17Rik, Lox, Gpr37, Armcx2, Dbp, Opn1sw, Nup210, Arap2, Ranbp10, Phf21b, Col28a1, Card10, Lrfn5, Ankrd48, D630039A03Rik, Dcstamp, Eef1a2, Bdh1, Hexb, Erv3, Cyp46a1,
Lmbr1, Csl, Prrt2, Akap6, Ccnt1, Derl2, Zdhhc6, Med19, Stim1, Pf4, Ccdc82, Smpdl3b, Sned1, Spo11, Pik3cd, Tmem106b, Sctr, Med31, Polr1d, Ms4a4d, Capstert, Gm13271, Mroh6, Slc22a21, Sfpq,
Gm17409, Dapk2, Msto1, Asap1, Ap4b1, Epcam, Lyar, Pgpep1, Rhbg, Rbm19, Gbp2, Gm12117, Fth1, Vmn1r228, Ripor3, Ephx1, Patl2, Plat, Rbm27, Cldn8, Cpm, Kcng2, Or2a52, Barhl1, Or52p2,
Pik3r4, Ercc4, Trio, Rexo1, Kcnj13, Tpbpa, B4gat1, Tmbim1, Cend1, Ca10, Sod3, Fam133b, Tmem225, Rttn, Ndufaf4, Cdc34b, Rwdd4a, Itch, Map6, Lrp6, Gzmf, Cadm4, Gaa, Aebp2, Cc2d2a,
Pik3c2g, Sac3d1, Map4k4, Slc26a9, Ccdc186, Trim34b, Marveld3, Emb, Rybp, Adamts1, Wnt6, Fam81a, Or2t47, Agbl2, Golt1b, Papss2, Acot12, Gnpda1, Ptpro, Ppp2r1a, Srrm2, Rnps1, Sycp2, Gm5460, Gm5627,
Wac, Cenpw, Csf3r, Cbln3, Cct7, Terb2, Parp6, Gm9837, Hspa13, Gyg1, Or52e15, Ccdc6, B930094E09Rik, Taf3, Mal, Ghitm, Rnf141, Gapdhs, Mtx1, Stard7, Smim45, Frmd8, E2f3, Or2y1b, Tasor,
Cnpy4, Trim67, Ramp3, Uroc1, Lss, Gprin3, Enox2, Cenph, Dhrs3, Rars1, Prelp, Cdh1, Ercc6l2, Kcnq4, Smim35, Scube3, Sirpa, Uty, Samt2b, Or7a41, Sebox, Erg28, Higd1b, Sgcd, Tmem63c,
Gm20695, Exoc3l, Nsmce2, Dbf4, Ssh1, Gng13, Actl9, Eftud2, Rps9, Nol10, Sema3d, Zkscan3, Cpeb2, Use1, Cpsf6, Trgj3, Dusp11, Ddx11, Smchd1, Fbxo38, Hgh1, Mrpl48, Hsp90aa1, Srsf1, Zfp593os,
Or1af1, Or1l4b, F2, Wbp4, Bcl7b, Lmbrd1, Cpxm1, Ptp4a2, Pcdhga11, Dclre1b, Stard10, Rfx5, Polr2f, Ndufa11, Ppp2r3c, Retreg3, E2f8, Tmem14c, Mybphl, Desi1, Cfdp1, Lhx3, Sptb, Bclaf3, Dmap1,
Atp10b, Gm16181, Necap2, Cebpb, Txndc8, Slc51b, Plxnc1, Coq6, Lgr6, Wdtc1, Ptprh, Aknad1, Rab9, Zbtb9, Hmgn1, Nfkbil1, Cideb, Lamtor4, Ddias, Mtpn, Eddm13, Smpdl3a, Ms4a12, Myh14, Wdr90,
Mxd4, Prl2c1, Slc25a34, Mtmr9, Cnbp, Galnt12, Zfp882, Upk3bl, Rimkla, Ccdc93, Pitpnm3, Jmy, Nmbr, Mfsd6, Raly, Zfp869, Map3k19, Reck, Nudt2, Glt6d1, Trbv12-1, Or8k38, Lamc3, Atp6v0d1, Slc23a4,
Fam217a, Timp1, Ube2l6, Sntg1, Ins2, Glul, Trim68, Cd200, Saraf, Hacd3, Plekha5, Foxn2, Scml4, Gskip, Tdrp, Ppp1r2, Rnf135, Arf2, C1qb, Tmed1, Map3k4, Syce1, Saa3, Sp100, Slc29a2,
Lmtk2, Lasp1, Cfap251, Ddrgk1, Tmem71, Gm7489, Stxbp2, Emd, Rab5c, Krtap12-23, Mad2l1bp, Mrpl14, Tmem8b, Gfra3, Gnb3, Or2o1, Shq1, Il17d, Vmn1r200, Neil1, Serf2, Eloc, Washc1, Uspl1, Fsip1,
Abca3, Sorbs3, Nlrp4c, Strip1, Igfbp4, Ppp4r3c1, Cpt1a, Tmem169, Mcts1, Homer1, Fads2b, Gm10645, Cdh18, Aldoc, Pet117, Ly6l, Pinlyp, Loxl3, Resp18, Cfl1, Coro6, Rasgrp1, Rnf122, Tmco5b, Meis2,
Efnb3, Adam32, Samd1, Emc9, Bst2, Pced1b, Kng2, Lgals12, Otud4, Hesx1, Pbx2, Nckap5, Reep5, Eid2, Zfp280d, Zeb1, Kpnb1, Rps23, Serpina3m, Rmnd5b, Fxyd5, Tnfrsf22, Lrrd1, Lgmn, Ebi3,
Frmd4b, Nek8, Cdc14a, Ndufb5, S100pbp, St3gal6, Gmps, Dnm1, Nefm, Aqp9, Itpk1, Alpk3, Tmem216, Angel2, Acnat2, Agpat3, Dkk3, Sis, Spmip10, Cdcp1, Opalin, Tiam1, Krtap1-5, Dync1i1, Clec12b,
Cdadc1, Fyttd1, Lzic, Nsmce3, Nucleolin, Hat1, Tmem268, Usp21, Cacna1e, Clrn3, Robo2, Tert, Emilin2, Fen1, Slc4a11, Xpnpep1, Lrrk2, Scarf2, Or4x13, Gpr173, Osr1, Zfp358, Btbd9, Gpr174, Cep85l,
Akirin2, Tcf25, Grap2, Trim8, Col6a5, 4930455H04Rik, Tdp2, Mecp2, Zfp180, Vapb, Ccdc15, Ppp1r10, Egflam, Snph, Ngef, Ada, Rgl3, Or5ak23, Pipox, Zfp696, Slc25a26, Cd300e, Kctd17, Ywhag, Tor2a,
Chst10, Lcn3, Hcn4, Prdm10, Zfp942, Gpm6a, Arhgap6, Gm14410, Smco2, Sgo1, Tyw2, Srd5a2, Apof, Acmsd, Rgs22, Men1, Chmp5, Proser3, Pla2g4c, Rad54l, Neil2, Sec14l4, Angptl3, Gjb5, Snrnp48,
Tcp11l2, Xiap, Aoc2, Pex10, H2-Aa, Cstf2t, Ndufa1, Kctd21, Tlr5, Nfatc4, Aplp2, 1700003F12Rik, Qpctl, Dusp28, Myt1, Ptgr1, Alg8, Carf, Ndrg1, Wipi1, Igf2bp1, Zfp871, Vmn1r223, Gas2l3, Kcnn2,
Arpc1b, Cysltr1, Hes6, Antxr2, Apold1, Rtl3, Wipf1, Tbata, Eif4ebp1, Mink1, Pmaip1, Cubn, Ffar1, Zan, Ptprz1, Nkain1, Dapk1, Vmn2r17, Nnmt, Lgr4, Tm6sf2, Ankrd13a, Uros, C1galt1, Popdc3,
Malrd1, Otol1, Il12a, Wscd1, Il22ra2, Arhgef3, Tmem185b, Mkx, Septin9, Cox5b-ps, Gm9949, Nfkb1, Usp11, Tmod1, Fip1l1, Sapcd2, Brca1, Actr10, Fbxl12, Psg19, Rbms3, Hipk4, Kpna2, Galns, Krtap10-29,
Asb10, Scx, Fbxw26, Rb1cc1, Msh2, Sgsm3, Zfp959, Arrdc5, Gpr65, Tmem208, Gatb, Tmem181a, Crybg3, Sel1l, Atxn2l, Enc1, L3mbtl4, Lax1, Avil, Saxo5, Osbpl6, Ccl6, Tmem150b, Scarb1, Polr2g,
Alg14, Ppm1n, Chac2, Rab11a, Ly6g2, Morn2, Krtap12-22, Ifi206, Svop, Dynlt1, Sybu, Dnajb11, Krtap20-24, Mavs, Gpr4, Gcsh, Dmxl2, Larp4, Crlf2, Scd1, Lpp, Rpl30, Zfyve16, Psma4, Hras,
Klf14, Rps6ka1, Cdh5, Pcyox1l, Gatc, Ddx28, Mnd1, Bcl2l13, Sptssa, Drd1, Ankhd1, Pcnx4, Ctcf, Lins1, 1700069L16Rik, Or5b107, Mier1, Tmod4, Tef, Setdb2, Elovl2, Zdhhc8, Cyp2j8, Nsun4, Mtnd6,
Stx1a, Qsox1, Tle4, Arfrp1, Rwdd2b, Arhgap31, L1td1, Meiob, Upf3a, Gucy2f, Abraxas1, Vwc2, Sema6b, Gipc3, Dek, Tas2r131, Cdnf, Ttc39b, Tmed3, Epha10, Nodal, D5Ertd579e, Zranb1, Lyrm1, Smim24,
Irx6, Fbxl3, Cyp1a1, Gpc4, Sh3yl1, Proser1, Mrps7, Angpt2, Il23a, Trim24, Myef2, Ncbp1, Gbx2, Ctbp1, Kcnk3, Begain, Kcnk15, Gjb4, Ptges3, Tbccd1, Cops6, Ankfn1, Dctn6, Stard8, Ppic,
Mocs3, Adamts4, Gbp7, Grpel2, Foxa2, Mov10, Spast, Iqgap3, Khdc1c, Mgat5b, Rest, Cxcl12, Chtf8, Pcdhb12, Gstm7, Rpsa, Scn11a, Sema6c, Ulbp1, Krt39, Rnase2a, Akna, Igkv4-91, Lingo3, Gmnc,
Fastkd5, Xxylt1, Dipk1b, Col9a2, Spry4, Bmal1, Pxt1, Tbrg4, Rnf38, Orm1, Npr3, Clvs1, Tanc1, Dpf3, Ifitm1, Ift81, 1700086D15Rik, Dlx6, Sipa1l2, Slc1a5, Mga, Pnkd, Cacnb4, Cdr2, Tnks2,
Pi16, Dhx29, Map2k1, Mylpf, Grk2, Dtwd2, Bend3, Mcm2, Elovl6, Smim41, Col15a1, Elmod1, Snca, Anapc16, Sec23ip, Pglyrp1, Hcls1, Eef1a1, Fcgr2b, Lce1f, G430095P16Rik, Ehd2, Bbs7, Olfml2a, Lonp2,
Tmt1a, Inka2, Gng12, Arfip2, Mrpl47, Mapk8ip2, Ankrd10, Cyb5rl, Yipf1, Prr33, Hs1bp3, Chmp7, Trex2, Tmem161a, Leng1, Tle3, Vmn1r25, Wdr33, Ctdsp1, Or55b4, Ctdsp2, Dcdc2a, Cebpzos, Aspscr1, Tmem237,
4930469K13Rik, Gspt2, Map3k1, Pkp3, Hs3st2, Gys1, Dlg5, Tmem139, Mrpl19, Map3k9, Rgsl1, Wipf3, Gpr153, Slc25a39, Pole, Hkdc1, Usp44, Or6p1, Prm2, Supv3l1, Cflar, Cenpn, Rgl1, Krtap11-1, Carhsp1,
S100a14, 4930404H24Rik, Sp3, Or51k2, Gm11541, Cpa1, Slc29a1, Aacs, Shisa7, G3bp1, Afg2a, Snrk, Ccl25, Gpx8, Tcn2, Galnt17, Scfd1, Cts7, Sbds, Syde1, Tm9sf3, Gprasp3, Alox12e, Mamdc4, Acsm5,
1700001K19Rik, Cort, Arl14ep, Ace, Plk1, Nr4a3, Mtif2, Cspp1, Zfp951, Wdr7, Mtarc2, Cracr2b, Ube2j1, Golga5, Arpp21, Tmem210, Atp1a3, Gm1968, Or4g17, Dhx9, Shmt2, Sec24a, Esco1, Zc3h18, Gphb5,
Ccr5, Usp45, Nat14, Kcnk16, Vmn1r235, Nlk, Tmem170, Tas2r135, Tectb, Ubr2, Or6c214, Ak2, Mdga1, Vmn1r75, Cyria, Zscan12, Atg5, A030005K14Rik, Ak4, Mff, Ptpra, Cpeb1, Actn2, Bcl7c, Aprt,
Or5an9, Oard1, Rapsn, Krt76, Cnih3, Arl11, Ubxn4, Fbrs, Ighv1-11, Akap12, Sipa1l1, Acot1, Klhdc4, Ebpl, Pfkfb1, Atf6b, Cxxc1, Steap3, Lratd2, Crybb2, Or8g2, Nkiras1, Parp14, Or4p8, Rab29,
Itga10, Lhb, Rnasek, Ep300, Hnrnpc, Med7, Faap20, Ddx42, Kyat3, Gsk3b, Hs3st4, Lsm14b, Trappc12, Lamc2, Slc12a5, Or4c31, Chst1, Apip, Ccdc198, Dolk, Rps3, Acbd4, Susd3, Fem1a, Plxdc1,
Mpc2, Ccdc134, Ccdc159, Vsig10l, Rbpjl, Dkk2, Spata18, Lama2, Alkbh4, Tkfc, 6430550D23Rik, Ltb4r1, Slc4a10, Prkar2b, Acp4, Ccnyl1, Gm3646, Zfand6, Nek4, Frs2, Fbxl13, Guca2a, Nr5a2, Nol4, Nav2,
Soat2, Clcn5, Pkd1l3, Ssx2ip, Yars2, Mt1, Psmb9, Hsd3b3, Slc60a2c, Adh4, Speer4c2, Cep68, Rbck1, Tspan17, Dglucy, Klri1, Cldn34a, Tsr1, Ccdc97, Usp17la, Abi3bp, Ccl24, Lemd2, Fbxl9, Peli1,
Zbtb7b, Foxd2, Bicd1, Nt5c3, Lsm4, Sfxn3, Cdh19, Stkld1, Spice1, Mmp11, Prpf3, Fhip2b, Mllt6, Gtf3c2, Gm28044, Adamts10, Ube2ql1, Hmga1, Ndrg3, Aen, Tomm20l, Arhgef7, Polr1c, Dnajb3, Yap1,
Satl1, Washc3, Ptcd2, Sema4d, Dnah12, Creb3l1, Heatr5b, Acta1, Pilrb2, Kcnk10, Ablim3, Bzw2, Meioc, Kcnq3, Atp2a2, Golgb1, Vps4b, Ankrd53, Hoxd3, Tmem144, Lrrc18, Tbx21, Or4a71, Spsb3, Eid2b,
Blcap, Tpi1, Zfp444, Txn2, Prom2, Src, Atp8b4, Tpd52l2, Cyp4a30b, Stk16, Acy1, Prkch, Aak1, Ttc12, Or2r3, Tmem207, Amy1, H3c1, Cst3, Mup18, Nxf3, Sla, Ptov1, Pdlim1, Map1lc3a,
Ccl3, Ttl, Hoxb2, Wls, Adipor1, Pfn4, Fnbp4, Srf, Hck, Phactr2, Arhgap29, Vcam1, Mtres1, Gm9961, Cdc42se2, Ofd1, Foxm1, Trp53i11, Lyst, Nipsnap3b, Lurap1l, Grpel1, H2-T23, Mast2, Myl3,
Ca15, Tmem190, Ifna11, Thg1l, Lhpp, Acox3, Wdfy4, Mrps12, Mcoln1, Ibsp, Rspry1, Pdc, Ccdc61, Rassf6, Elof1, Btnl10, Ints5, Snx3, Npm3, Arhgap20, Commd8, Wwp1, Ldhd, Gimap9, Pdhx,
E2f7, Lep, Fzd7, Inip, Zfp81, Smurf2, Tbc1d32, Defb2, Foxp4, Ces2e, Col4a2, Zfp952, Zfp735, Dbn1, Actr1a, Cntn5, Rgs1, Ap3s1, Tnnt2, Mreg, Ccdc87, Plpbp, Best1, Radx, Rsl1d1
